Gene list: Abnormal Brain Ependyma Motile Cilium Morphology MP:0011056
Species: Mus musculus
Database: Enrichr library MGI Mammalian Phenotype Level 4 2024
Set type: genes associated with a phenotype
Resource: http://www.informatics.jax.org/

Genes (20):
Ak9 Arl6 Bbs7 Ccdc39 Ccp110 Cfap70 Col18a1 Dnaaf2 Dnaaf5 Hydin Jhy Kif6 Mcidas Pdcd6ip Pfdn5 Rfx4 Rsph9 Tmem67 Ulk4 Zmynd10
